digestive tract morphogenesis
Danio rerio, ZFIN single-gene phenotypes, by affected structure or process

The process in which the anatomical structures of the digestive tract are generated and organized. The digestive tract is the anatomical structure through which food passes and is processed.

Identifier: GO:0048546
Synonyms: alimentary canal morphogenesis; digestive tube morphogenesis; gastrointestinal tract morphogenesis
Parent terms: is a tube morphogenesis; part of digestive tract development
Child terms with annotated genes: foregut morphogenesis (1); cloaca development (10); embryonic digestive tract morphogenesis (3); endodermal digestive tract morphogenesis (1)
Aspect: biological process

Genes whose perturbation gives this phenotype (10):
- bmpr2a (bone morphogenetic protein receptor type 2a): (disrupted) WT + MO2-bmpr2a ZDB-PUB-080226-7
- bmpr2b (bone morphogenetic protein receptor type 2b): (disrupted) WT + MO2-bmpr2b ZDB-PUB-080226-7
- cdx1b (caudal type homeobox 1 b): (disrupted) WT + MO1-cdx1b ZDB-PUB-080226-5; (disrupted) WT + MO2-cdx1b ZDB-PUB-080924-3
- fn1a (fibronectin 1a): (disrupted) s843Tg + MO3-fn1a ZDB-PUB-120905-5
- hnf1ba (HNF1 homeobox Ba): (disrupted) hnf1ba<hi2169Tg/hi2169Tg> ZDB-PUB-070726-15
- mgaa (MAX dimerization protein MGA a): (disrupted) s854Tg + MO1-mgaa ZDB-PUB-100105-40
- myo5b (myosin VB): (disrupted) myo5b<t30834/t30834> ZDB-PUB-160809-11
- nr5a2 (nuclear receptor subfamily 5, group A, member 2): (decreased process quality) nr5a2<oz3/+> ZDB-PUB-160731-1; (decreased process quality) nr5a2<oz3/oz3> ZDB-PUB-160731-1
- pllp (plasmolipin): (decreased process quality) pllp<pd1116/pd1116> ZDB-PUB-150224-2
- zic3 (zic family member 3 heterotaxy 1 (odd-paired homolog, Drosophila)): (disrupted) AB + MO1-zic3 ZDB-PUB-120202-3

Further genes annotated to more specific terms (15):
apc, bmp4, cdx4, celf1, cep290, dis3l2, ezh2, gpr161b, nphp1, nphp4, pard6gb, prickle2b, slc20a1a, tbx20, wnt3
